# Postherpetic neuralgia

Organism: Homo sapiens
Source: DisGeNET, all sources
Class: Disease or Syndrome

Score 0.3 or more (3):
- CXCL8 (C-X-C motif chemokine ligand 8)
- SCN8A (sodium voltage-gated channel alpha subunit 8)
- SCN9A (sodium voltage-gated channel alpha subunit 9)

Score below 0.1, mostly text-mined (21):
- HLA-DRB1 (major histocompatibility complex, class II, DR beta 1)
- CPS1 (carbamoyl-phosphate synthase 1)
- HLA-A (major histocompatibility complex, class I, A)
- RBM45 (RNA binding motif protein 45)
- BDNF (brain derived neurotrophic factor)
- HLA-B (major histocompatibility complex, class I, B)
- TNF (tumor necrosis factor)
- AGT (angiotensinogen)
- AGTR2 (angiotensin II receptor type 2)
- ALB (albumin)
- ANGPT2 (angiopoietin 2)
- APOE (apolipoprotein E)
- VPS51 (VPS51 subunit of GARP complex)
- CRP (C-reactive protein)
- CYP2D6 (cytochrome P450 family 2 subfamily D member 6 (gene/pseudogene))
- GCH1 (GTP cyclohydrolase 1)
- NGF (nerve growth factor)
- NTN1 (netrin 1)
- NCR3 (natural cytotoxicity triggering receptor 3)
- COPD (Pulmonary disease, chronic obstructive, severe early-onset)
- MIR127 (microRNA 127)

UMLS: C0032768
